Disease: neurodevelopmental disorder with growth impairment, quadriparesis, and poor or absent speech
Species: Danio rerio
Database: Alliance of Genome Resources disease annotations
Description: An autosomal recessive intellectual developmental disorder characterized by global developmental delay, delayed walking or inability to walk, moderate to profoundly impaired intellectual development with poor or absent speech, and poor overall growth, often with microcephaly that has material basis in homozygous mutation in the INPP4A gene gene on chromosome 2q11.
Identifier: DOID:0070811
Synonyms: NEDGQS
Parent terms: is a autosomal recessive intellectual developmental disorder; is a speech disorder
Evidence codes: IEA electronic annotation

Associated genes (2):
- inpp4aa (inositol polyphosphate-4-phosphatase type I Aa): implicated via orthology, IEA based on INPP4A (Hsa)
- inpp4ab (inositol polyphosphate-4-phosphatase type I Ab): implicated via orthology, IEA based on INPP4A (Hsa)
